Relations of Homo sapiens NECTIN1 in MSigDB transcription factor motif sets, through Pathway Commons

NECTIN1 has its expression controlled by CEBPA; E2F1; FOXA1; FOXA2; FOXF2; FOXI1; FOXJ2; GATA1; HNF1A; NF1; NFIL3; PAX3; PAX4; RB1; RORA; SMAD3; SP1; SP3; SREBF1; SRY; TCF3; TFDP1; VDR.